# GOBP_ICOSANOID_SECRETION

Organism: Homo sapiens
Source: MSigDB 2026.2.Hs, GO biological process

icosanoid secretion

Members (39):
BDKRB2 PNPLA8 LEP CYP4F2 NMB PLA2G12A CYP4A11 DRD2 DRD3 PLA2R1 IL1B NOS2 PLA2G5 PLA2G10 NTSR1 TNFSF11 PLA2G2E ABCC4 DRD4 PLA2G2F SYK PROCA1 OXT PLA2G2A PLA2G2C
PLA2G2D TNFRSF11A PLA2G3 MIF AVPR1B PLA2G4A NMUR2 OC90 ACE PLA2G1B ACSL4 EDN1 P2RX4 PLA2G12B

Exact source: GO:0032309
